Organism: Aspergillus nidulans FGSC A4
Source: Gene Ontology annotations
Aspect: molecular function
Evidence codes: IEA electronic annotation

Genes annotated directly (1):
- ded1: enables, IEA

GO term: G-quadruplex RNA binding
Binding to a G-quadruplex RNA structure, in which groups of four guanines adopt a flat, cyclic hydrogen-bonding arrangement known as a guanine tetrad.
Identifier: GO:0002151
Synonyms: G quadruplex binding; G quartet RNA binding
Parent terms: is a RNA binding
